# CSPP1

Organism: Homo sapiens
Source: Harmonizome dataset Pathway Commons Protein-Protein Interactions
Set type: interacting protein
Association: protein-protein associations from low-throughput or high-throughput protein-protein interaction data
Measurement: association by data aggregation

centrosome and spindle pole associated protein 1. This gene encodes a centrosome and spindle pole associated protein. The encoded protein plays a role in cell-cycle progression and spindle organization, regulates cytokinesis, interacts with Nephrocystin 8 and is required for cilia formation. Mutations in this gene result in primary cilia abnormalities and classical Joubert syndrome. Alternatively spliced transcript variants encoding distinct isoforms have been found for this gene. [provided by RefSeq, Apr 2014] (NCBI Entrez Gene Database, 79848)

Genes (118):
- CEP170 (centrosomal protein 170)
- ERBIN (erbb2 interacting protein)
- MFGE8 (milk fat globule EGF and factor V/VIII domain containing)
- LIMD1 (LIM domain containing 1)
- PABIR2 (PABIR family member 2)
- MAX (MYC associated transcriptional regulator X)
- SDK1 (sidekick cell adhesion molecule 1)
- ARSB (arylsulfatase B)
- RBM15 (RNA binding motif protein 15)
- ATAD3B (ATPase family AAA domain containing 3B)
- CEP85 (centrosomal protein 85)
- ASPM (assembly factor for spindle microtubules)
- RADIL (Rap associating with DIL domain)
- CAVIN3 (caveolae associated protein 3)
- IKZF2 (IKAROS family zinc finger 2)
- DOCK7 (dedicator of cytokinesis 7)
- IK (IK cytokine)
- PAK4 (p21 (RAC1) activated kinase 4)
- GIGYF1 (GRB10 interacting GYF protein 1)
- SIPA1L3 (signal induced proliferation associated 1 like 3)
- MIPEP (mitochondrial intermediate peptidase)
- KIAA1671 (KIAA1671)
- SIPA1L2 (signal induced proliferation associated 1 like 2)
- CNMD (chondromodulin)
- AMOT (angiomotin)
- IL4R (interleukin 4 receptor)
- STXBP4 (syntaxin binding protein 4)
- CPAP (centrosome assembly and centriole elongation protein)
- CAVIN1 (caveolae associated protein 1)
- CTNNB1 (catenin beta 1)
- MOB1A (MOB kinase activator 1A)
- PARD3 (par-3 family cell polarity regulator)
- TJP1 (tight junction protein 1)
- CNTROB (centrobin, centriole duplication and spindle assembly protein)
- KIAA1549 (KIAA1549)
- SIPA1L1 (signal induced proliferation associated 1 like 1)
- XDH (xanthine dehydrogenase)
- LMO7 (LIM domain 7)
- CGN (cingulin)
- MIPOL1 (mirror-image polydactyly 1)
- PHLDB2 (pleckstrin homology like domain family B member 2)
- MICALL2 (MICAL like 2)
- LRPPRC (leucine rich pentatricopeptide repeat containing)
- LIN7C (lin-7 cell polarity scaffold C)
- PLEKHA7 (pleckstrin homology domain containing A7)
- CPVL (carboxypeptidase vitellogenic like)
- PTPN13 (protein tyrosine phosphatase non-receptor type 13)
- RIN3 (Ras and Rab interactor 3)
- PATJ (PATJ crumbs cell polarity complex component)
- MAGI1 (membrane associated guanylate kinase, WW and PDZ domain containing 1)
- TBK1 (TANK binding kinase 1)
- NCKAP5L (NCK associated protein 5 like)
- PLEKHA1 (pleckstrin homology domain containing A1)
- SSX2IP (SSX family member 2 interacting protein)
- TUT4 (terminal uridylyl transferase 4)
- ENTR1 (endosome associated trafficking regulator 1)
- PLEKHA5 (pleckstrin homology domain containing A5)
- LATS2 (large tumor suppressor kinase 2)
- MPHOSPH9 (M-phase phosphoprotein 9)
- NAV2 (neuron navigator 2)
- TNRC6B (trinucleotide repeat containing adaptor 6B)
- CCP110 (centriolar coiled-coil protein 110)
- PPP1R13B (protein phosphatase 1 regulatory subunit 13B)
- PKP4 (plakophilin 4)
- AMOTL1 (angiomotin like 1)
- PDZD2 (PDZ domain containing 2)
- RAB11FIP5 (RAB11 family interacting protein 5)
- TJP2 (tight junction protein 2)
- CEP192 (centrosomal protein 192)
- UBC (ubiquitin C)
- EIF4ENIF1 (eukaryotic translation initiation factor 4E nuclear import factor 1)
- SPEG (striated muscle enriched protein kinase)
- PDZD11 (PDZ domain containing 11)
- MLH3 (mutL homolog 3)
- LMNA (lamin A/C)
- NME7 (NME/NM23 family member 7)
- NOTCH2 (notch receptor 2)
- MPDZ (multiple PDZ domain crumbs cell polarity complex component)
- SPICE1 (spindle and centriole associated protein 1)
- TUBA4A (tubulin alpha 4a)
- OFD1 (OFD1 centriole and centriolar satellite protein)
- KIF25 (kinesin family member 25)
- PTPN14 (protein tyrosine phosphatase non-receptor type 14)
- AMOTL2 (angiomotin like 2)
- TCHP (trichoplein keratin filament binding)
- GRIP1 (glutamate receptor interacting protein 1)
- MYC (MYC proto-oncogene, bHLH transcription factor)
- CEP72 (centrosomal protein 72)
- CCDC85C (coiled-coil domain containing 85C)
- ROBO2 (roundabout guidance receptor 2)
- FUBP3 (far upstream element binding protein 3)
- NINL (ninein like)
- NLRX1 (NLR family member X1)
- XYLT1 (xylosyltransferase 1)
- TTN (titin)
- TP53BP2 (tumor protein p53 binding protein 2)
- NIN (ninein)
- JCAD (junctional cadherin 5 associated)
- CYLD (CYLD lysine 63 deubiquitinase)
- RIMS2 (regulating synaptic membrane exocytosis 2)
- LZTS2 (leucine zipper tumor suppressor 2)
- USP54 (ubiquitin specific peptidase 54)
- HSPA8 (heat shock protein family A (Hsp70) member 8)
- SEC31B (SEC31 homolog B, COPII component)
- PLEKHG1 (pleckstrin homology and RhoGEF domain containing G1)
- SPATA31E1 (SPATA31 subfamily E member 1)
- UBA52 (ubiquitin A-52 residue ribosomal protein fusion product 1)
- IQCE (IQ motif containing E)
- RCOR3 (REST corepressor 3)
- SORBS1 (sorbin and SH3 domain containing 1)
- ECPAS (Ecm29 proteasome adaptor and scaffold)
- NRXN3 (neurexin 3)
- PALS1 (protein associated with LIN7 1, MAGUK p55 family member)
- TBKBP1 (TBK1 binding protein 1)
- KNDC1 (kinase non-catalytic C-lobe domain containing 1)
- SCO2 (synthesis of cytochrome C oxidase 2)
- NOTCH1 (notch receptor 1)
- ANAPC1 (anaphase promoting complex subunit 1)

Link: http://www.ncbi.nlm.nih.gov/gene/79848
